GO term: regulation of potassium ion transmembrane transport
Species: Rattus norvegicus
Database: Gene Ontology annotations
Description: Any process that modulates the frequency, rate or extent of potassium ion transmembrane transport.
Identifier: GO:1901379
Synonyms: regulation of potassium ion membrane transport
Parent terms: is a regulation of potassium ion transport; is a regulation of monoatomic cation transmembrane transport
Regulates: regulates potassium ion transmembrane transport
Child terms with annotated genes: negative regulation of potassium ion transmembrane transport (23); positive regulation of potassium ion transmembrane transport (32); regulation of potassium ion import (14); regulation of potassium ion export across plasma membrane (13)
Aspect: biological process
Evidence codes: IBA biological aspect of ancestor; IDA direct assay; IEA electronic annotation; ISO sequence orthology; ISS sequence or structural similarity

Genes annotated directly (21):
- Dpp6 (dipeptidyl peptidase like 6): acts upstream of or within, ISO | involved in, ISS; IBA; ISO
- Kcng4 (potassium voltage-gated channel modifier subfamily G member 4): involved in, IEA; ISO
- Kcnip3 (potassium voltage-gated channel interacting protein 3): involved in, ISS; IBA; ISO
- Kcnab3 (potassium voltage-gated channel subfamily A regulatory beta subunit 3): involved in, IBA; IEA
- Abcc9 (ATP binding cassette subfamily C member 9): acts upstream of or within, ISO
- Kcns2 (potassium voltage-gated channel, modifier subfamily S, member 2): involved in, ISS; IEA; ISO
- Gnb2 (G protein subunit beta 2): involved in, ISS; ISO
- Kcnab1 (potassium voltage-gated channel subfamily A regulatory beta subunit 1): involved in, IBA; IEA
- Prnp (prion protein): acts upstream of or within, ISO
- Kcne2 (potassium voltage-gated channel subfamily E regulatory subunit 2): involved in, IDA PMID:10219239; ISO
- Kcng1 (potassium voltage-gated channel modifier subfamily G member 1): involved in, IDA PMID:8980147; IDA PMID:9305895
- Rgs4 (regulator of G-protein signaling 4): involved in, IDA PMID:11906535
- Dpp10 (dipeptidyl peptidase like 10): involved in, ISS; IBA; ISO
- Kcnip1 (potassium voltage-gated channel interacting protein 1): involved in, ISS; IBA; ISO
- Kcnip4 (potassium voltage-gated channel interacting protein 4): involved in, IDA PMID:24811166; IBA; ISO
- Kcnip2 (potassium voltage-gated channel interacting protein 2): involved in, IDA PMID:16820361; ISS; IBA; IEA; 1 more
- Cd63 (Cd63 molecule): acts upstream of or within, ISO
- Kcnc1 (potassium voltage-gated channel subfamily C member 1): involved in, IDA PMID:14679187
- Kcnab2 (potassium voltage-gated channel subfamily A regulatory beta subunit 2): involved in, IDA PMID:9763623; IBA; IEA; ISO
- Kcne5 (potassium voltage-gated channel subfamily E regulatory subunit 5): involved in, IEA; ISO
- Kcns1 (potassium voltage-gated channel, modifier subfamily S, member 1): involved in, ISS; IEA; ISO

Genes annotated directly: involved in, ISO (6):
- Cacna1d (calcium voltage-gated channel subunit alpha1 D)
- Kcng3 (potassium voltage-gated channel modifier subfamily G member 3)
- Kcnn2 (potassium calcium-activated channel subfamily N member 2)
- Kcne1 (potassium voltage-gated channel subfamily E regulatory subunit 1)
- Ywhae (tyrosine 3-monooxygenase/tryptophan 5-monooxygenase activation protein, epsilon)
- Kcnh2 (potassium voltage-gated channel subfamily H member 2)

Further genes annotated to more specific terms (45):
Ager, Akap6, Akap7, Amigo1, Ank2, Ank3, Ano6, Atp1b1, Atp1b2, Atp1b3, Bin1, Cav1, Cav3, Dlg1, Edn3, Fhl1, Flna, Kcnc2, Kcne3, Kcnj2, Kcnmb1, Kcnn4, Kcnq1, Kel, Mir103a1,
Mir103a2, Mir21, Mir212, Mir26a1, Mir29b-3, Mir29b1, Mir29b2, Mir30d, Nedd4, Nedd4l, Nppa, Oprk1, Ptger3, Rapgef3, Rgs7, Stk39, Wnk1, Wnk3, Wnk4, Wwp2
